Organism: Homo sapiens
Source: miEAA, miRPathDB GO Biological process mature

microRNAs (7):
- hsa-miR-100-5p
- hsa-miR-133b
- hsa-miR-22-3p
- hsa-miR-2277-5p
- hsa-miR-34a-3p
- hsa-miR-34a-5p
- hsa-miR-9-5p

microRNA set: negative regulation of androgen receptor signaling pathway
